# 4-aminobutyrate transaminase complex (GO:0032144)

Organism: Homo sapiens
Source: miEAA, GO Annotations indirect mature

microRNAs (13):
- hsa-miR-143-3p
- hsa-miR-3188
- hsa-miR-335-5p
- hsa-miR-6088
- hsa-miR-7850-5p
- hsa-miR-7162-5p
- hsa-miR-516b-3p
- hsa-miR-4520-2-3p
- hsa-miR-4709-3p
- hsa-miR-4770
- hsa-miR-4520-3p
- hsa-miR-4529-3p
- hsa-miR-516a-3p
